MAPK3 (Homo sapiens): relations recorded in MSigDB transcription factor motif sets

MAPK3 has its expression controlled by AR; ELF2; FOXA1; FOXF2; FOXO4; FOXQ1; HAND1; JUN; MAFG; MAZ; NFE2L1; PAX4; SOX5; SOX9; SPI1; TFCP2; ZEB1.